Gene list: TMEM202-AS1
Species: Homo sapiens
Database: Enrichr library lncHUB lncRNA Co-Expression
Set type: genes whose expression correlates most with the named gene across public RNA-seq samples
Resource: https://amp.pharm.mssm.edu/lnchub/

Genes (100):
AGO2, AMER1, ANAPC1, ANKRD11, ARIH1, ATXN2L, B3GALNT2, BICRA, BRD4, CAPN15, CASTOR2, CLPB, CLSPN, CNOT1, CREBBP, CTU1, DCP1A, DDI2, DOT1L, DUSP18, EFL1, ELF4, EP300, EP400, EPPK1,
F8A2, FBRSL1, FBXL14, FBXL18, FOXO3B, GNAT2, GNL3L, HASPIN, HCFC1, INCENP, INO80, INVS, KLHL11, KMT2D, LRRK1, MARS2, MAVS, MED12, MFSD11, MIDEAS, MNT, NBEAL2, NCOR2, NOL9, NRARP,
NUP98, NUTM2G, PATL1, PCNX3, PDE12, PIAS1, PLEC, POLR1A, POM121C, POMK, PPARGC1B, PPRC1, PRDM10, PRMT2IP, PRR12, PVR, QRSL1, RBM14, RBM15, RNF111, RREB1, SAP130, SETD1B, SLC35E2A, SP2,
SPEN, SRCAP, TAF4, TET3, TEX22, TMEM185B, TMEM238, TMPPE, TNRC18, TRAF6, TRAPPC10, USP42, ZBTB7A, ZC3HAV1L, ZFP64, ZFP91-CNTF, ZFPM1, ZNF142, ZNF317, ZNF592, ZNF609, ZNF628, ZNF8, ZNF800, ZNF805
